Transcription factor: RXRG (retinoid X receptor gamma)
Species: Homo sapiens
Database: ChEA3 tissue library, urinary
Content: genes co-expressed with the factor in samples of this tissue

Co-expressed genes (300):
KCNA1, LGI4, CDH22, LL22NC03-24A12.9, MCHR1, RTP2, OACYLP, KRTAP17-1, FRZB, IGLV3-7, MICG, KCNQ4, BSPH1, KISS1R, PRIMA1, BIRC7, CRHR1, RP11-503I22.2, FXYD1, CIB4, COL23A1, COPS4, HEY1, RP11-356M17.1, NT5C1A,
PPP1R8, ZSWIM5, YTHDF2, IGLV3-12, MAFA, KRTAP5-14P, KCNA2, HILPDA, RRM2P3, SOX8, SORCS3, TRIM63, C1QL4, B4GAT1, ATG4C, ENPP7P9, TCF24, SCB-64M4.1, WNT3A, TMEFF2, MGARP, F5, COLGALT2, OCA2, SCN4B,
FAM89A, DYNC1LI1, DRG1, ITPRIPL1, RAB6D, PABPC4L, CNBP, HNRNPA3P14, CYCSP53, RP5-935K16.2, SERBP1, SEPTIN14P21, RP4-560B9.6, RP13-977E11.1, TRAV25, RP11-556I14.3, MTND6P11, VN1R5, LL22NC03-84E4.11, RP11-335E14.1, AMOT, ADCYAP1R1, CDC25A, AC139712.1, CISD1P1,
POU4F2, HMGN2P21, TPT1P2, HABP2, FBXO17, RUNDC3B, FCF1P3, MTCYBP11, RP11-393N4.1, RP4-614C10.3, RPA2, MSTN, RP11-317B7.2, DRD5, DNAJC8, HMGB1P4, ANAPC10P1, FATE1, ANO4, HNRNPDL, ZC3H15, DDX50, MTND5P24, MTND3P6, GRID1,
MTND3P9, CD1B, ISL1, MTND3P21, ART5, QPCT, RP11-707E21.1, NR2E1, RP4-560B9.5, AK2, RP11-344P13.3, JAKMIP1, AC007016.3, KCNIP4, HSD17B7P1, PCOLCE2, RP11-764I5.1, UBE2V1P6, ID2, CH17-248H7.2, FAM133DP, CXXC1P1, RP11-513D4.3, ADH5P3, AC010740.1,
MAGEB2, HSF4, RP11-327P2.7, OSBPL11, SERBP1P3, TSC22D3, KHDRBS1, ZNF768, USP1, AIMP1P2, MYO7A, ALKAL1, PITX3, ELSPBP1, AC006499.7, LHX8, USP17L27, USP17L28, USP17L29, USP17L30, RNF138, RP11-345I18.4, ADCY8, ANKRD13C, RAB6C,
MCM2, RP11-489M13.3, PNPT1P1, DDX1, MTATP6P16, HSF2, RP1-144C9.2, ERC2, TPT1P11, STARD7, DNAJC6, RP11-82O2.2, OR14I1, MTND1P15, DDX20, AC073464.4, SNX18P14, TRMT10C, SYN2, NPRL2, HLA-P, EIF4A1P11, AC019185.3, CYCTP, ALKBH5,
HNRNPKP4, TEX38, OR7E35P, RGPD3, SPSB4, RP11-512F24.1, CSRP2, SLITRK3, CAMK2B, NFYC, POLR3GL, LARS2, BCS1L, GOLGA8VP, ZBED1P1, HEYL, AC006499.6, SNW1, RP4-630J13.1, MT3, HEY2, RP11-525G12.1, BEND5, BCAS2P2, ZNF346,
SNX5P1, RP11-688H10.1, EPB41, AMIGO1, HOXD13, SAP30, MTATP6P13, CT55, SRSF7, DPYSL5, ALG1L3P, LIN9, AP000867.14, POLR2B, AC013268.4, CLRN1, GLO1, RP11-166N6.1, RP11-548K12.1, RP11-489M13.1, RTN1, RTN4RL1, GAPDHP23, AC007389.2, RP3-476K8.4,
RP11-130L8.3, NIFKP7, TRAP1, PDE4C, RP11-751L19.1, CKB, HTR5A, SULT1C2P2, AGBL5, RP5-882O7.1, RP5-837O21.8, RPF1, DHFR, CELF3, CCDC8, ASS1P2, HCG4P8, ZNF689, RP4-609E1.2, CUL1, ZNF847P, MAGED1, RPL36AP10, RP11-369K17.2, RACK1,
SNRNP40, MTND4LP12, PLS3, HES6, MAPRE1P3, RP4-603I14.3, AC116050.1, PARP1, PPEF1, GAPDHP74, LEF1, H1-6, RP4-631H13.5, RTP3, RPL7P12, RP11-118N24.2, AC009487.6, KLHDC8A, PRMT9, SNX25P1, RP11-545A16.3, NIFKP9, ASNSD1, AC007041.2, DUSP26,
GNAZ, ZRANB2, PERM1, RAB6B, AC004069.1, BBS7, RPL7P14, SYT3, WDR48, RBBP7, RP11-332P22.2, RNF40, PRMT6, ZCCHC12, PDCL3P6, NSMCE4A, IFFO1, RP11-184I16.3, AC007163.1, MTND4LP9, NT5C3B, HSP90AB2P, RP4-635E18.9, NKX2-5, H2BP1
